Kaposi sarcoma-associated herpesvirus infection
Rattus norvegicus, miEAA, KEGG mature

microRNAs (41):
- rno-let-7a-5p
- rno-miR-1-3p
- rno-miR-106b-5p
- rno-miR-124-3p
- rno-miR-129-5p
- rno-miR-133a-3p
- rno-miR-146a-5p
- rno-miR-150-5p
- rno-miR-16-5p
- rno-miR-17-5p
- rno-miR-181a-5p
- rno-miR-181d-3p
- rno-miR-18a-5p
- rno-miR-199a-5p
- rno-miR-200a-3p
- rno-miR-203a-3p
- rno-miR-206-3p
- rno-miR-21-5p
- rno-miR-221-5p
- rno-miR-24-3p
- rno-miR-26b-5p
- rno-miR-290
- rno-miR-29a-3p
- rno-miR-29b-3p
- rno-miR-30a-5p
- rno-miR-30b-5p
- rno-miR-30c-1-3p
- rno-miR-30c-5p
- rno-miR-322-5p
- rno-miR-338-3p
- rno-miR-34a-5p
- rno-miR-350
- rno-miR-363-3p
- rno-miR-378a-3p
- rno-miR-384-5p
- rno-miR-433-3p
- rno-miR-499-5p
- rno-miR-542-3p
- rno-miR-93-5p
- rno-miR-98-5p
- rno-miR-9a-5p
